# nuclear type mitochondrial complex I deficiency 17

Organism: Danio rerio
Source: Alliance of Genome Resources disease annotations
Evidence codes: IEA electronic annotation

A nuclear type mitochondrial complex I deficiency that has material basis in homozygous or compound heterozygous mutation in the NDUFAF6 gene on chromosome 8q22.1.

Associated genes (1):
- ndufaf6 (NADH:ubiquinone oxidoreductase complex assembly factor 6): implicated via orthology, IEA based on NDUFAF6 (Hsa), sicily (Dme)

Identifier: DOID:0112078
Synonyms: MC1DN17
Parent terms: is a autosomal recessive disease; is a nuclear type mitochondrial complex I deficiency
